ZNF697 (Homo sapiens): relations recorded in curated interaction databases

ZNF697 interacts with CCL1 (IntAct) [PMID 33179750]; CCNDBP1 (BioGRID) [PMID 25416956]; DNM2 (IntAct) [PMID 32814053]; DVL3 (BioGRID) [PMID 25416956]; GDAP1 (IntAct) [PMID 32814053]; GRN (IntAct) [PMID 32814053]; HTT (IntAct) [PMID 32814053]; KRT40 (BioGRID) [PMID 25416956]; KRTAP10-3 (BioGRID) [PMID 25416956]; KRTAP10-5 (BioGRID) [PMID 25416956]; KRTAP10-7 (BioGRID) [PMID 25416956]; KRTAP10-8 (BioGRID) [PMID 25416956]; KRTAP10-9 (BioGRID) [PMID 25416956]; RINT1 (BioGRID) [PMID 25416956]; RNF4 (BioGRID) [PMID 29180619]; SCRIB (BioGRID) [PMID 33961781]; TRAF1 (BioGRID) [PMID 21516116]; VIRMA (BioGRID) [PMID 29507755]; WFS1 (IntAct) [PMID 32814053].